Organism: Homo sapiens
Source: miEAA, miRTarBase mature

microRNAs (3):
hsa-miR-15a-5p, hsa-miR-16-5p, hsa-miR-5692a

microRNA set: ZNF559
